Cell type: Mast cells, Spleen
Species: Heterocephalus glaber
Database: singleCellBase
Papers: Single-cell transcriptomics of the naked mole-rat reveals unexpected features of mammalian immunity
Tissue: Spleen

Markers, PMID 31751331 (3):
Tpsab1, Cpa3, Fcer1a
